Proximal tubule bicarbonate reclamation
Homo sapiens, miEAA, miRPathDB KEGG mature

microRNAs (6):
hsa-miR-885-5p, hsa-miR-4746-3p, hsa-miR-7151-5p, hsa-miR-653-5p, hsa-miR-4790-3p, hsa-miR-941
